Organism: Homo sapiens
Source: Harmonizome dataset DISEASES Text-mining Gene-Disease Association Evidence Scores
Set type: disease
Association: gene-disease associations from automated text-mining of biomedical literature
Measurement: association by text-mining

Genes (20):
SAE1, PLCL1, UBA2, IFIT3, LAMP3, BLK, ISG15, IRF7, CCL21, MCAM, MX1, TNF, TLR7, TLR3, SEBOX, TLR9, IL1RN, HLA-DRB1, TNFRSF1B, VCAM1

Gene set: adult dermatomyositis
